Lung V2 (HLCA)-ann Finest level-EC Arterial
Homo sapiens, Enrichr library Azimuth 2023

Set type: marker genes of a cell type
Resource: https://azimuth.hubmapconsortium.org/

Genes (9):
CRIP2 IFI27 SOX17 CLDN5 GIMAP7 TM4SF1 CLEC14A PECAM1 A2M
